microRNA set: regulation of glucose metabolic process
Species: Mus musculus
Database: miEAA, miRPathDB GO Biological process mature

microRNAs (10):
mmu-miR-5110, mmu-miR-1a-3p, mmu-miR-463-3p, mmu-miR-151-5p, mmu-miR-1936, mmu-miR-378b, mmu-miR-206-3p, mmu-miR-151-3p, mmu-miR-697, mmu-miR-3074-2-3p
